# cellular response to calcium ion

Organism: Candidozyma auris
Source: Gene Ontology annotations
Aspect: biological process
Evidence codes: IEA electronic annotation

Any process that results in a change in state or activity of a cell (in terms of movement, secretion, enzyme production, gene expression, etc.) as a result of a calcium ion stimulus.

Genes annotated directly (2):
- B9J08_003453: acts upstream of or within, IEA
- CNA1: acts upstream of or within, IEA

Identifier: GO:0071277
Synonyms: cellular response to Ca2+ ion
Parent terms: is a response to calcium ion; is a cellular response to metal ion
